# subacute sclerosing panencephalitis

Organism: Rattus norvegicus
Source: Rat Genome Database disease ontology annotations
Evidence codes: ISO sequence orthology

A viral encephalitis that has material basis in persistent central nervous system infection of the wild-type measles virus (Morbillivirus hominis) characterized by onset of personality or behavioral changes and intellectual deterioriation years after initial infection, followed by progressive decline in motor function, akinetic mutism or coma, and death. Higher incidence or shorter latency periods may be observed in those initially infected under the age of 2 or in cases of intrafamilial transmission.

Genes annotated directly (2):
- Ace (angiotensin I converting enzyme): ISO PMID:16741935
- Ifnl1 (interferon, lambda 1): ISO PMID:30077763

Further genes annotated to more specific terms (2):
Trem2, Tyrobp

Identifier: DOID:8970
Synonyms: Dawson's encephalitis; Dawson's inclusion body encephalitis; inclusion body encephalitis, measles; SSPE; subacute sclerosing leukoencephalitis; subacute sclerosing leukoencephalopathy
Parent terms: is a viral encephalitis; is a measles; is a Slow Virus Diseases
Child terms with annotated genes: Nasu-Hakola disease (2)
